Organism: Sus scrofa
Source: Gene Ontology annotations
Aspect: biological process
Evidence codes: IEA electronic annotation

Genes annotated directly (2):
- QRFP (pyroglutamylated RFamide peptide): involved in, IEA
- SLC1A1 (solute carrier family 1 member 1): involved in, IEA

GO term: grooming behavior
The specific behavior of an organism relating to grooming, cleaning and brushing to remove dirt and parasites.
Identifier: GO:0007625
Synonyms: grooming behaviour
Parent terms: is a behavior
